# Prostate-hillock-club Cell Of Prostate Epithelium

Organism: Homo sapiens
Source: Enrichr library Tabula Sapiens
Set type: marker genes of a cell type
Resource: https://tabula-sapiens-portal.ds.czbiohub.org/

Genes (100):
RPL35 RPS24 JUN RPS21 RPS27A RPS9 RPL18 TMSB4X RPS13 PSCA FOS RPL18A SERF2 RPL10A RPS18 RPS8 WFDC2 SLPI MT-ND2 RPL37A ELF3 RPS3 RPL3 RPS3A LCN2
RPL39 ADIRF H3-3B FTL RPL12 RPS4X S100A11 RPS28 RPL19 RPL37 RPL7A RPL41 SEMG1 RPLP1 RPL36 RPL35A EIF1 RPL30 RPL26 RPL11 MT-CO1 RPS27 KRT19 S100P RPLP2
FTH1 MT-CO3 CLDN4 MT-ND4 ZFP36L1 RPL14 S100A6 RPS15A RPS19 RPL29 SCGB3A1 RPS2 MT-ND5 PIGR B2M RPS23 RACK1 FAU KRT13 RPS16 RPL8 RPS15 RPS6 RPL9 ACTG1
SEMG2 RPL34 MT-ND1 RPS5 OLFM4 RPL21 ID1 PTMA MT-ND3 RARRES1 GSTP1 TPT1 RPL15 HLA-A RPL13A EEF1A1 RPL28 MT-CO2 HSP90AA1 NACA RPL23A MT-ATP6 RPS14 RPL32 MT-CYB
